regulation of microtubule depolymerization
Mus musculus, Gene Ontology annotations

Any process that modulates the frequency, rate or extent of microtubule depolymerization.

Identifier: GO:0031114
Synonyms: regulation of microtubule disassembly
Parent terms: is a regulation of microtubule polymerization or depolymerization; is a regulation of protein depolymerization; is a regulation of supramolecular fiber organization
Regulates: regulates microtubule depolymerization
Child terms with annotated genes: negative regulation of microtubule depolymerization (39); positive regulation of microtubule depolymerization (6)
Aspect: biological process
Evidence codes: IBA biological aspect of ancestor; IEA electronic annotation; ISO sequence orthology; ISS sequence or structural similarity

Genes annotated directly (4):
- Kif21a (kinesin family member 21A): involved in, ISS; IEA; ISO
- Map1a (microtubule-associated protein 1 A): involved in, IBA
- Map1b (microtubule-associated protein 1B): involved in, IBA
- Map1s (microtubule-associated protein 1S): involved in, IBA

Further genes annotated to more specific terms (41):
Bbof1, Bmerb1, Atxn7, Diaph3, Map2, Taok1, Htr1a, Hdac6, Mid1ip1, Ttbk2, Camsap3, Spef1, Gas2l1, Aurkb, Map6d1, Apc, Trpv4, Cib1, Ckap2, Spast, Katnb1, Fgf13, Camsap1, Mid1, Gas2l2,
Wdr47, Clasp2, Eml4, Arhgef2, Ccdc88c, Apc2, Stmn2, Rp1, Hdgfl3, Specc1l, Nav3, Trim54, Camsap2, Clasp1, Tpx2, Ckap2l
